Disease: hereditary sensory and autonomic neuropathy type 9
Species: Drosophila melanogaster
Database: Alliance of Genome Resources disease annotations
Description: A hereditary sensory and autonomic neuropathy characterized by global developmental delay, intellectual disability, hypotonia, dysarthria, abnormal gait, hyporeflexia, and central hypoventilation or apnea that has material basis in homozygous or compound heterozygous mutation in the TECPR2 gene on chromosome 14q32. Additional symptoms due to peripheral neuropathy or autonomic dysfunction are more variable.
Identifier: DOID:0110801
Synonyms: autosomal recessive spastic paraplegia 49; autosomal recessive spastic paraplegia type 49; hereditary sensory and autonomic neuropathy type IX; hereditary sensory and autonomic neuropathy type IX, with developmental delay; hereditary spastic paraplegia 49; HSAN9
Parent terms: is a hereditary sensory and autonomic neuropathy; is a autosomal recessive disease; is a hereditary spastic paraplegia
Evidence codes: IEA electronic annotation

Associated genes (1):
- CG11141 (uncharacterized protein): implicated via orthology, IEA based on TECPR2 (Hsa)
